Wiedemann-Steiner syndrome
Rattus norvegicus, Rat Genome Database disease ontology annotations

This disease is a congenital malformation syndrome characterized by hypertrichosis cubiti associated with short stature; consistent facial features, including long eyelashes, thick or arched eyebrows with a lateral flare, broad nasal bridge, and downslanting and vertically narrow palpebral fissures; mild to moderate intellectual disability; behavioral difficulties; and hypertrichosis on the back.

Identifier: DOID:9002112
Synonyms: Growth Deficiency and Mental Retardation with Facial Dysmorphism; hairy elbows, short stature, facial dysmorphism, and developmental delay; KMT2A-RELATED CONDITION; KMT2A-RELATED DISORDERS; WDSTS
Parent terms: is a intellectual disability; is a microcephaly; is a Facies; is a Growth Disorders; is a Contracture; is a Multiple Abnormalities
Evidence codes: ISO sequence orthology

Genes annotated directly (1):
- Kmt2a (lysine methyltransferase 2A): ISO from OMIM; ISO from ClinVar PMID:16199547

Genes annotated directly: ISO from ClinVar (4):
Smc1a Smc3 Chd7 Arid1b
